microRNA set: phosphatidylinositol 3-kinase complex, class III (GO:0035032)
Species: Rattus norvegicus
Database: miEAA, GO Annotations indirect mature

microRNAs (1):
rno-miR-30a-5p
